MP_ABNORMAL_MUCOCILIARY_CLEARANCE
Mus musculus, MSigDB 2026.2.Mm, Mammalian Phenotype Ontology

anomaly in the mechanism that removes mucus and other foreign particles and microorganisms from the lungs by directed ciliary movement and secretory activity of the tracheobronchial submucosal glands

Exact source: MP:0001947

Members (18):
Ak7, Cby1, Cfap206, Cfap54, Crb3, Dpcd, Gas2l2, Hydin, Kif27, Lrrc56, Muc5b, Nme5, Odad4, Spag17, Tekt2, Ttll1, Tubb4b, Zmynd10
